transcription elongation by RNA polymerase II
Candida albicans SC5314, Gene Ontology annotations

The extension of an RNA molecule after transcription pausing and promoter clearance at an RNA polymerase II promoter by the addition of ribonucleotides catalyzed by RNA polymerase II.

Identifier: GO:0006368
Synonyms: RNA elongation from Pol II promoter; transcription elongation by RNA polymerase II promoter; transcription elongation from RNA polymerase II promoter
Parent terms: is a DNA-templated transcription elongation; part of transcription by RNA polymerase II
Child terms with annotated genes: maintenance of transcriptional fidelity during transcription elongation by RNA polymerase II (1); transcription elongation-coupled chromatin remodeling (3)
Aspect: biological process
Evidence codes: IBA biological aspect of ancestor; IEA electronic annotation; IGI genetic interaction

Genes annotated directly (5):
- CDC68 (chromatin-remodeling protein): acts upstream of or within, IGI with SGD:S000003175 PMID:12420162
- ELA1 (elongin A): acts upstream of or within, IEA
- SPT4: acts upstream of or within, IEA | involved in, IBA
- SPT5 (transcription elongation factor): acts upstream of or within, IEA | involved in, IBA
- SPT6 (chromatin-remodeling histone chaperone): acts upstream of or within, IGI with SGD:S000003348 PMID:20060921 | involved in, IBA

Genes annotated directly: involved in, IBA (7):
- CAALFM_C101860WA (transcription elongation factor DST1)
- CAALFM_C111910WA (uncharacterized protein)
- CAALFM_CR05910WA (uncharacterized protein)
- CRK1 (cyclin-dependent serine/threonine protein kinase)
- CTR9
- RSC2
- RSC4

Further genes annotated to more specific terms (1):
CAALFM_C207200WA
